Relations of Homo sapiens FDCSP in curated interaction databases, through Pathway Commons

FDCSP interacts with ASPH (IntAct/BioGRID) [PMID 32296183]; FHIT (BioGRID) [PMID 33961781]; MFF (IntAct/BioGRID) [PMID 32296183]; PBRM1 (BioGRID) [PMID 33961781]; PRPF38A (BioGRID) [PMID 33961781]; RBMXL1 (BioGRID) [PMID 33961781]; RRP36 (BioGRID) [PMID 33961781]; SCAF11 (BioGRID) [PMID 33961781]; SLTM (BioGRID) [PMID 33961781]; UBQLN2 (IntAct/BioGRID) [PMID 32296183]; UTP11 (BioGRID) [PMID 33961781].